Organism: Canis lupus familiaris
Source: Gene Ontology annotations
Aspect: biological process
Evidence codes: IBA biological aspect of ancestor; IEA electronic annotation

Genes annotated directly: involved in, IEA (4):
SCN11A, OPRM1, CACNG5, RGS21

Genes annotated directly: involved in, IBA; IEA (5):
- CACNG2 (calcium voltage-gated channel auxiliary subunit gamma 2)
- CACNG8 (calcium voltage-gated channel auxiliary subunit gamma 8)
- CACNG4 (calcium voltage-gated channel auxiliary subunit gamma 4)
- CACNG7 (calcium voltage-gated channel auxiliary subunit gamma 7)
- CACNG3 (calcium voltage-gated channel auxiliary subunit gamma 3)

Further genes annotated to more specific terms (19):
- SCN5A (sodium voltage-gated channel alpha subunit 5)
- SCN3A (sodium voltage-gated channel alpha subunit 3)
- SCN1A (sodium voltage-gated channel alpha subunit 1)
- SCN2A (sodium voltage-gated channel alpha subunit 2)
- ASIC5 (acid sensing ion channel subunit family member 5)
- SCN4A (sodium voltage-gated channel alpha subunit 4)
- KCNMA1 (potassium calcium-activated channel subfamily M alpha 1)
- SCN8A (sodium voltage-gated channel alpha subunit 8)
- MTOR (mechanistic target of rapamycin kinase)
- KCNA1 (potassium voltage-gated channel subfamily A member 1)
- KCNMB4 (potassium calcium-activated channel subfamily M regulatory beta subunit 4)
- MYH14 (myosin heavy chain 14)
- KCNA2 (potassium voltage-gated channel subfamily A member 2)
- SCN10A (sodium voltage-gated channel alpha subunit 10)
- NPR2 (natriuretic peptide receptor 2)
- SCN9A (sodium voltage-gated channel alpha subunit 9)
- KCNMB1 (potassium calcium-activated channel subfamily M regulatory beta subunit 1)
- KCNMB3 (potassium calcium-activated channel subfamily M regulatory beta subunit 3)
- CACNA1I (calcium voltage-gated channel subunit alpha1 I)

GO term: transmission of nerve impulse
The neurological system process in which a signal is transmitted through the nervous system by a combination of action potential propagation and synaptic transmission.
Identifier: GO:0019226
Synonyms: conduction of nerve impulse; signal transmission along a neuron
Parent terms: is a nervous system process; part of cell communication
Child terms with annotated genes: neuronal action potential (20)
